# Myeloproliferative disease

Organism: Homo sapiens
Source: Enrichr library DisGeNET
Set type: genes associated with a disease
Resource: https://www.disgenet.org

Genes (263):
DOK1 EBI3 HSPA9 PIK3CD TEK PRDX1 PIK3CB SYK GAB1 SKI NFKBIA HPRT1 PLAT GP6 U2AF1 INPP5D CHTOP CCDC88C CASP3 YWHAE MIR375 FOXO3 SOCS2 SRSF2 FIP1L1
G6PD RPS6KA3 IFI27 MYB CD207 NCF1 TMED7 BCL3 PRH2 HPSE TRIM33 BRCC3 KITLG FLT1 SLC2A1 JAK2 CSH2 SH2B3 HBA2 MAPKAP1 ATG2B PDGFRA ABCA1 FGFR1OP2 NIN
IL2RA FGFR3 DCTN6 RUNX1T1 MDM2 MIR203A ABCB1 IL27RA PIK3CG CD34 REL PTPRJ IRAK2 CEP43 GATA1 CBLC EPOR STK11 ALOX15 MIR29A ODC1 NR0B2 MVD TET2 IL18R1
PSIP1 SOAT1 IFNA1 CRYZ CXCL8 CCDC28A MLC1 CREBBP STAT3 SUMO1 JAK3 RARA G6PC1 NUMA1 SUZ12 CALR IFNA13 NFE2 CSF3 CD177 DTL TMED7-TICAM2 CEBPA ABCG1 SOCS1
TNF SIGLEC7 PDGFRB CD44 RABEP1 SPTBN1 NF1 CISH CCR7 MIR143 TFG GUSB KMT2A RET TELO2 USB1 LIF MIR28 FUS ATN1 TBC1D9 CBL IL2RB CCDC6 MLLT10
FLT3LG JAK1 FN1 RASA1 GOLGB1 TICAM2 STAT5A CRP IDH2 ABL1 CREB1 L3MBTL1 ITGAL PTPA NR4A1 ALOX12 H19 MPL PRKG1 IL3 HDAC8 PIK3CA CEP85L PIGA KIT
PAMR1 PSMD9 EVPL CBLB CD99 MN1 PTPN6 ACVR1 PTPN11 DNER NPM1 GAS6 MIR155 CHORDC1 BCR FGFR4 IFNG MIR433 SEPTIN6 STAT5B ZMYM2 ERCC8 SLC25A21 RUNX3 HNRNPH3
FGF2 ETV6 HCLS1 MCAM FANCB CTNNB1 HMGA2 PRSS27 TAC1 KIDINS220 TSC1 WDTC1 TET3 ZFAND2B TNFRSF1B ULK1 IGF1R PTCH2 PRKG2 CSF3R IL5 FUSE CCP110 IGHJ2 IRS2
LOX DNMT3A VEGFA CSH1 ZNRD2 PML HOXA9 FLT3 CSF1R CUX1 CSF2 RUNX1 HBS1L CDKN2A EPO JUNB FGFR1 HOXA10 CHI3L1 ASXL1 CDKN2B OSM SPARC AR VBP1
IRF8 CRLF2 IFNA2 PAFAH1B1 ITGA2B NR4A3 FECH STRADA MTTP MECOM SERPINB2 EP300 IDH1 ADAM17 KIF5B SOCS3 PSMA7 GSKIP KHSRP EZH2 SSBP2 ETV7 THPO ISG20 NUP98
SF3B1 MAP2K7 NFKB2 AKT1 RARS1 HBA1 TP53 CNTRL TERT NQO2 CALCA TYK2 NCAM1
